Disease: Thinness
Species: Homo sapiens
Database: Rat Genome Database disease ontology annotations
Description: A state of insufficient flesh on the body usually defined as having a body weight less than skeletal and physical standards. Depending on age, sex, and genetic background, a BODY MASS INDEX of less than 18.5 is considered as underweight.
Identifier: DOID:9005768
Synonyms: Leanness; Underweight
Parent terms: is a Body Weight
Child terms with annotated genes: CK syndrome (1)
Evidence codes: IAGP association of genotype and phenotype; IEP expression pattern

Genes annotated directly (2):
- DOCK11 (dedicator of cytokinesis 11): IAGP from ClinVar
- IGF1 (insulin like growth factor 1): IEP PMID:10578024

Further genes annotated to more specific terms (1):
- NSDHL (NAD(P) dependent 3-beta-hydroxysteroid dehydrogenase NSDHL)
